TMPRSS11F (Homo sapiens): relations recorded in curated interaction databases

TMPRSS11F interacts with VDAC1 (IntAct/BioGRID) [PMID 30021884].